Organism: Homo sapiens
Source: Enrichr library PFOCR Pathways 2023
Set type: genes read from a pathway figure of a published paper
Resource: https://pfocr.wikipathways.org/

Genes (10):
- CEACAM1 (CEA cell adhesion molecule 1)
- CEACAM2
- H2-T-PS
- H2-T23
- HLA-E (major histocompatibility complex, class I, E)
- MARCO (macrophage receptor with collagenous structure)
- SYK (spleen associated tyrosine kinase)
- TLR2 (toll like receptor 2)
- TLR8 (toll like receptor 8)
- TLR9 (toll like receptor 9)

Gene list: PMC3077082 F1
Study: PMC3077082
